Hoxa2 (homeobox A2)
Mus musculus, DoRothEA, low-confidence levels D and E

Confidence scale: A (highest, curated) to E (lowest, predicted from motifs or co-expression)

Confidence E, positive mode of regulation (394):
1110059G10Rik, 4933402J07Rik, Abat, Abi1, Abi3bp, Abtb3, Acad8, Acsm1, Adamts16, Adck1, Adcy5, Adnp, Adpgk, Agrp, Ahcyl2, Aimp1, Ajuba, Ak6, Akap8l, Akp3, Alpi, Alppl2, Ankrd65, Aoc2, Apbb1ip,
Aptx, Araf, Arhgap11a, Arhgap42, Arid1a, Artn, Atp2a1, Atp2b1, Atp8a1, Atxn1, B3gat1, Bach2, Bank1, Bbs9, BC035947, BC061212, BC080695, Bcas3, Bcr, Begain, Bmpr1b, Brd3, Brsk1, Brsk2, C130073F10Rik,
C1qtnf9, C87414, C87499, C87977, Cabs1, Casq1, Catsper4, Ccdc120, Ccdc180, Ccpg1, Cecr2, Celf2, Cenph, Cep164, Cep250, Cep85l, Cer1, Cers5, Cfap91, Cftr, Ckap2, Ckmt1, Clcn5, Cldn19, Clec4d,
Clec4f, Cmip, Coch, Col6a5, Cracdl, Crisp2, Csmd3, Csnk1a1, Cxcl13, Cyp2r1, D430019H16Rik, Daam2, Ddx11, Defb14, Dennd3, Dhrs7, Diaph1, Dipk2b, Dll4, Dmrta2, Dnajc6, Dock6, Donson, Dusp11, Dync1i1,
Eaf2, Ecm2, Edar, Efcc1, Egflam, Egln2, Eif2ak4, Eif3d, Elac2, Elovl4, Elp1, Elp2, Enkd1, Ephb6, Erc2, Evl, Exoc5, Fam107b, Fbxo30, Fbxo42, Fgfrl1, Fosl2, Frg2f1, Frmd7, Gabra5,
Galnt16, Galnt6, Galt, Gc, Ghitm, Gja4, Glrb, Gnas, Golm1, Gpbp1l1, Gprc5c, Gprc6a, Greb1, Grip2, H2-Ob, H2bc14, H4f16, Haus7, Hcrt, Heg1, Hes5, Hexim2, Hk1, Hmx1, Hoxa3,
Hoxa4, Hoxa5, Hoxa6, Hoxa9, Hoxb3, Hoxb5, Hoxb6, Ift88, Il19, Ipcef1, Iqsec1, Irf4, Iscu, Kcnt2, Klhl14, Klhl31, Kng1, Kng2, Kplce, Krt25, Ldlrap1, Lhfpl2, Lix1, Lmo1, Lmo3,
Ltbp2, Ltk, Lyrm1, Lzts2, Map1lc3a, Map4k2, Mapk10, Mepe, Mettl2, Mgam, Mgst1, Mia2, Mitf, Mms19, Mrpl18, Mrpl38, Mterf3, Myom3, Nadk, Nat1, Nat2, Nat3, Ncoa6, Ndnf, Ndrg1,
Ndufaf7, Nedd4l, Neurl1b, Neurog1, Nt5c3, Ntrk2, Nyap1, Oaz3, Oog1, Oog2, Oog3, Oog4, Or10x1, Or10x4, Or13a1, Or1j4, Or5m9, Or5m9b, Or8d2, Or8d2b, Orc3, Palmd, Paqr3, Pard3, Patj,
Pcdh1, Pcp2, Pcsk7, Pcyox1l, Pdhb, Phip, Phldb2, Pierce2, Pigv, Pik3c2a, Pin4, Pitx1, Plekhh1, Plekhh3, Pmch, Poln, Pou5f1, Pou6f1, Ppef1, Ppp1r1b, Pramel1, Pramel11, Pramel12, Pramel13, Pramel14,
Pramel15, Pramel16, Pramel17, Pramel39-ps, Pramel4, Pramel48, Pramel5, Pramel52-ps, Pramel55, Pramel6, Pramel7, Prkch, Prl, Prodh, Prss56, Prtg, Ptcd3, Ptdss1, Pth2, Ptk2, Ptpn12, Purg, Pyroxd1, Rab27a, Rab42,
Rabgap1l, Rangap1, Rbpj, Reck, Rhot2, Rigi, Rnf167, Rnf214, Rnf43, Rps25, Rras, Rtraf, Rxylt1, S100a2, Sall4, Sart3, Scd2, Scd4, Scn11a, Sco1, Sdad1, Sdk2, Selenom, Sell, Septin6,
Serpinb9, Serpinb9b, Serpinb9c, Serpinb9d, Serpinb9e, Serpinb9f, Serpinb9g, Serpinb9h, Sftpc, Sgk1, Sgms2, Sh2b1, Sh3yl1, Slc1a6, Slc22a1, Slc38a10, Slc39a6, Slc46a3, Slc7a13, Slf1, Slfn1, Slfn2, Slfn3, Slfn4, Slu7,
Smarcad1, Smim7, Sorbs1, Sox4, Sox6, Spmip8, Srm, St7, Stat4, Stk38l, Sult2b1, Sun5, Svil, Tacc2, Taf9, Tagln3, Tas2r126, Tbk1, Tcaf1, Tcp1, Tenm4, Tfap2a, Thap7, Thra, Thyn1,
Tm4sf5, Tmed5, Tmed7, Tmem218, Tmub2, Tnfsf18, Tpcn1, Tpcn2, Traf3ip3, Tram1l1, Trim40, Trim58, Triobp, Triqk, Txlna, Txnip, Ubac2, Ube2d3, Ube3b, Uqcc1, Usp11, Usp6nl, Uvrag, Vip, Vsig8,
Washc1, Wipf2, Wnt2b, Xab2, Yme1l1, Zc3h13, Zc4h2, Zfhx3, Zfp503, Zfp638, Zfp64, Zfp652, Zfp770, Zfp853, Zic4, Zmat1, Zmpste24, Zpbp, Zranb1
